Delayed Emergence from Anesthesia
Rattus norvegicus, Rat Genome Database disease ontology annotations

Abnormally slow pace of regaining CONSCIOUSNESS after general anesthesia (ANESTHESIA, GENERAL) usually given during surgical procedures. This condition is characterized by persistent somnolence.

Identifier: DOID:9008456
Synonyms: Delayed Awakening from Anesthesia; Delayed Recovery from Anesthesia; Delayed Regaining of Consciousness; Delayed Return of Consciousness; Post-Anesthesia Delayed Awakening; Post-Anesthesia Delayed Awakenings
Parent terms: is a Postoperative Complications
Evidence codes: ISO sequence orthology

Genes annotated directly (2):
- Btbd1 (BTB domain containing 1): ISO from CTD PMID:16115977
- Zfand6 (zinc finger AN1-type containing 6): ISO from CTD PMID:16115977
